GO term: DNA methylation-dependent constitutive heterochromatin formation
Species: Danio rerio
Database: Gene Ontology annotations
Description: Formation of constitutive heterochromatin by a pathway that includes methylation of genomic DNA such as CpG islands.
Identifier: GO:0006346
Synonyms: DNA methylation-dependent heterochromatin assembly; DNA methylation-dependent heterochromatin formation
Parent terms: is a constitutive heterochromatin formation
Child terms with annotated genes: gene silencing by piRNA-directed DNA methylation (4)
Aspect: biological process
Evidence codes: IBA biological aspect of ancestor; IEA electronic annotation; ISS sequence or structural similarity

Genes annotated directly (3):
- atf7ip (activating transcription factor 7 interacting protein): involved in, ISS
- setdb1a (SET domain bifurcated histone lysine methyltransferase 1a): involved in, ISS
- setdb1b (SET domain bifurcated histone lysine methyltransferase 1b): involved in, ISS; IEA

Genes annotated directly: involved in, IBA (4):
mbd1b, mbd1a, suz12b, suz12a

Further genes annotated to more specific terms (4):
tdrd1, tdrd9, tdrd5, piwil2
